dynactin complex
Rattus norvegicus, Gene Ontology annotations

A 20S multiprotein assembly of total mass about 1.2 MDa that activates dynein-based activity in vivo. A large structural component of the complex is an actin-like 40 nm filament composed of actin-related protein, to which other components attach.

Identifier: GO:0005869
Parent terms: is a microtubule associated complex; part of actin cytoskeleton
Aspect: cellular component
Evidence codes: IBA biological aspect of ancestor; IDA direct assay; IEA electronic annotation; ISO sequence orthology

Genes annotated directly (7):
- Dctn4 (dynactin subunit 4): part of, IEA; IBA; ISO
- Actr10 (actin related protein 10): part of, IBA; ISO
- Dctn6 (dynactin subunit 6): part of, IEA; ISO
- Actr1a (actin related protein 1A): part of, IBA; ISO
- Dctn2 (dynactin subunit 2): part of, IDA PMID:8647893; IEA; IBA; ISO
- Dctn3l1 (dynactin 3-like 1): part of, IEA
- Dctn3 (dynactin subunit 3): part of, IDA PMID:9786090; IEA; IBA; ISO

Genes annotated directly: part of, ISO (5):
- Actb (actin, beta)
- Capza1 (capping actin protein of muscle Z-line subunit alpha 1)
- Capzb (capping actin protein of muscle Z-line subunit beta)
- Dctn1 (dynactin subunit 1)
- Dctn5 (dynactin subunit 5)
